Organism: Rattus norvegicus
Source: miEAA, GO Annotations indirect mature

microRNAs (1):
- rno-miR-155-5p

microRNA set: angiotensin-activated signaling pathway (GO:0038166)
